STK31 (Homo sapiens): relations recorded in curated interaction databases

STK31 interacts with CLK1 (BioGRID) [PMID 26167880]; ESR2 (IntAct) [PMID 21182203]; FAM114A2 (IntAct/BioGRID) [PMID 24981860]; FBXL17 (BioGRID) [PMID 27234298]; FYTTD1 (IntAct/BioGRID) [PMID 24981860]; HIGD1A (IntAct/BioGRID) [PMID 24981860]; LATS1 (BioGRID) [PMID 35941108]; MAPT (IntAct) [PMID 35063084]; NEDD4 (BioGRID) [PMID 19953087]; NR3C1 (BioGRID) [PMID 31182584]; SEC61B (IntAct/BioGRID) [PMID 24981860]; SMURF1 (BioGRID) [PMID 20804422]; VIM (IntAct/BioGRID) [PMID 30021884].